ZBTB26 (zinc finger and BTB domain containing 26)
Homo sapiens, ChEA3, GTEx co-expression library

Content: the 300 genes whose expression follows the factor's most closely across GTEx samples

Co-expressed genes (300):
ZSCAN9, ZNF594, ZNF512, NEK9, CEP295, RBM12B, RSBN1L, ZSCAN12, ZNF175, MGA, GFOD3P, CCDC66, IFT81, GPATCH2L, U2SURP, ZNF599, LRCH3, THAP6, ZNF507, TRIM52, ZNF496, CASP8AP2, ZNF345, CEP44, DPF2,
DMTF1, KRIT1, ZFC3H1, ZRANB2, DCAF17, ZNF572, SCMH1, ANKAR, THUMPD1, DCP1B, SUPT20H, EDRF1, ZNF397, DIDO1, INTS8, PNISR, TASOR, SENP6, SMAD4, DORIP1, TIGD7, SNAPC3, TIA1, ZBED8, CEP162,
PDCD7, ZSCAN26, C19orf44, ZSCAN29, CARF, POLK, ANKRD49, ZKSCAN8, MED28, SRSF1, PPP6R3, INTS11, ZNF567, MIR4453HG, TRMT10B, MPHOSPH8, IPO8, ZNF471, PAXBP1, KANSL3, CTAGE7P, TARDBP, ZNF782, INPP5B, PRP4K,
MLH3, ZNF527, PPWD1, UPF2, POLG2, TTC28-AS1, ZNF558, MUS81, ZBED5, ZNF609, RBM41, ZNF585A, POLR1HASP, ZNF607, PCID2, ZNF518A, ZNF891, MTNAP1, AP2S1, MYO9A, TBC1D1, RFXAP, PNN, TIAL1, ICE2,
ERCC6L2, ZNF660, GPALPP1, ARID4B, CEP120, VEZF1, ADNP, HP1BP3, CDK13, SPECC1L, CGGBP1, CPSF6, BCL9, CEP290, PRORSD1P, LATS1, LSM14A, USP34, ZFP62, MSH6, KAT6B, ZNF559, ZNF354C, RNF139-DT, KIZ,
POGZ, PHIP, PPP1R12A, HEMK2, ZEB1-AS1, BAG2, ZNF606, CLHC1, SAXO6, HNRNPH3, EP400, BMPR1A, ZNF665, MDC1, S100PBP, SETD2, ZNF780B, ESCO1, TRIM68, DCUN1D4, ZNF235, C8orf44, ZNF614, ZNF12, FNBP1,
HAUS3, PRPF40B, THUMPD3-AS1, RBM6, SF3B1, FUBP1, TYW3, USP1, ZNF514, CDAN1, TRMT13, SASS6, STX16, INTS3, JRKL, TTC14, RBBP6, SMTN, SON, ZNF638, HELZ, E2F5, RNF216, MLLT10, ZNF879,
WDR27, BTBD7, DDX50, KANSL1L, NCOR1, DENND2B, ATP6V0C, ZNF577, RBBP4, WDR33, TSLIG2, KANK2, SETD1B, EIF4ENIF1, TASOR2, PLEKHO1, PTBP2, MYLK, ZMYM1, POLI, ZNF585B, PPIG, CREBZF, WDCP, SRRM1,
CALD1, METTL3, RBM45, ZNF280D, COMMD9, IRAK1BP1, TGFB1I1, RAD52, STARD9, ANKRD10, ZNF385A, PHC3, ZNF639, CEP192, ZNF384, ZFP30, KHDC4, ZNF181, HNRNPA3, SMARCA5, ZNF322, SUPT3H, ZNF148, RBPMS, ZNF302,
BIRC6, KCNMB1, ZNF525, MTR, BEND7, ZNF783, KIAA0753, TMEM9B, PAPOLA, MYH11, ZNF678, PHC1, NFATC4, CBX4, VPS13C, BBX, DDX17, IGHMBP2, TPP2, TBP, ZNF318, TNRC18, CACNA1H, UBR5, WDR35,
ZNF555, ZNF502, WDR6, HCFC2, KCTD7, ZNF785, GABPB2, MAML1, SNRNP200, TOR1AIP1, SRSF11, EMSY, ILK, PMS1, INPPL1, HECTD2, ZNF776, TMEM200B, ZBTB1, ZNF790, RAP1A, SPIN3, MED23, ZNF709, MANEA-DT,
KMT5B, JMY, LENG8, RNF38, TRIM39, SENP7, RCOR3, N4BP2L2, DHX35, RBM5, ZNF248, ZNF354B, RAB23, AP4M1, PIBF1, UBP1, ZNF347, CCDC14, SIX5, ZNF19, ZNF140, ZNF846, KIN, ZNF644, ANAPC4
